TG(18:2(9Z,12Z)/22:5(4Z,7Z,10Z,13Z,16Z)/22:2(13Z,16Z))
Homo sapiens, Harmonizome dataset HMDB Metabolites of Enzymes

Link: http://www.hmdb.ca/metabolites/HMDB52731
Set type: metabolite
Association: protein-metabolite associations by manual literature curation
Measurement: association by literature curation

Genes (34):
APOA1, APOA4, APOA5, APOB, APOC3, APOE, CD36, CEL, CES1, CETP, CPT1A, CPT1B, CPT2, DGAT1, DGAT2, LIPA, LIPC, LIPE, LIPF, LIPG, LPL, MGLL, MOGAT1, MOGAT2, MOGAT3,
MTTP, P4HB, PLB1, PNLIP, PNLIPRP1, PNLIPRP2, PNPLA3, PNPLA4, SLC27A1
